Curated gene-disease associations, DisGeNET
Organism: Homo sapiens
Each line gives the genes, then the name.

CRYBA2 -> CATARACT 42
UNC45B -> CATARACT 43
LSS -> CATARACT 44
SIPA1L3 -> CATARACT 45
LEMD2 -> CATARACT 46, JUVENILE-ONSET
SLC16A12 -> CATARACT 47
HSF4 -> CATARACT 5, MULTIPLE TYPES
HSF4 -> CATARACT, MARNER TYPE
EPHA2 -> CATARACT, POSTERIOR POLAR, 1
PITX3 -> CATARACT, POSTERIOR POLAR, 4 (disorder)
IARS2 -> CATARACTS, GROWTH HORMONE DEFICIENCY, SENSORY NEUROPATHY, SENSORINEURAL HEARING LOSS, AND SKELETAL DYSPLASIA
FGFR3 -> CATSHL syndrome
CD59 -> CD59 Deficiency
CD8A -> CD8 Deficiency, Familial
ATCAY -> CEREBELLAR ATAXIA, CAYMAN TYPE
DNMT1 -> CEREBELLAR ATAXIA, DEAFNESS, AND NARCOLEPSY, AUTOSOMAL DOMINANT
ATP8A2 -> CEREBELLAR ATAXIA, MENTAL RETARDATION, AND DYSEQUILIBRIUM SYNDROME 4
CAMTA1 -> CEREBELLAR ATAXIA, NONPROGRESSIVE, WITH MENTAL RETARDATION
KCNMA1 -> CEREBELLAR ATROPHY, DEVELOPMENTAL DELAY, AND SEIZURES
EMC1 -> CEREBELLAR ATROPHY, VISUAL IMPAIRMENT, AND PSYCHOMOTOR RETARDATION
CDR3 -> CEREBELLAR DEGENERATION-RELATED AUTOANTIGEN 3
BRF1 -> CEREBELLOFACIODENTAL SYNDROME
APP -> CEREBRAL AMYLOID ANGIOPATHY, APP-RELATED
APP -> CEREBRAL AMYLOID ANGIOPATHY, APP-RELATED, ARCTIC VARIANT
APP -> CEREBRAL AMYLOID ANGIOPATHY, APP-RELATED, FLEMISH VARIANT
APP -> CEREBRAL AMYLOID ANGIOPATHY, APP-RELATED, IOWA VARIANT
APP -> CEREBRAL AMYLOID ANGIOPATHY, APP-RELATED, ITALIAN VARIANT
ITM2B -> CEREBRAL AMYLOID ANGIOPATHY, ITM2B-RELATED, 1
NOTCH3 -> CEREBRAL ARTERIOPATHY, AUTOSOMAL DOMINANT, WITH SUBCORTICAL INFARCTS AND LEUKOENCEPHALOPATHY, TYPE 1
HTRA1 -> CEREBRAL ARTERIOPATHY, AUTOSOMAL DOMINANT, WITH SUBCORTICAL INFARCTS AND LEUKOENCEPHALOPATHY, TYPE 2
CCM2 -> CEREBRAL CAVERNOUS MALFORMATIONS 2
ADD3 -> CEREBRAL PALSY, SPASTIC QUADRIPLEGIC, 3
ERCC1 -> CEREBROOCULOFACIOSKELETAL SYNDROME 4
CTC1, STN1 -> CEREBRORETINAL MICROANGIOPATHY WITH CALCIFICATIONS AND CYSTS (disorder)
CTC1 -> CEREBRORETINAL MICROANGIOPATHY WITH CALCIFICATIONS AND CYSTS 1
STN1 -> CEREBRORETINAL MICROANGIOPATHY WITH CALCIFICATIONS AND CYSTS 2
PPT1 -> CEROID LIPOFUSCINOSIS, NEURONAL, 1
GRN -> CEROID LIPOFUSCINOSIS, NEURONAL, 11
CTSF -> CEROID LIPOFUSCINOSIS, NEURONAL, 13
TPP1 -> CEROID LIPOFUSCINOSIS, NEURONAL, 2
